M15.56 Cell adhesion
Homo sapiens, BloodGen3 blood transcription modules

Module aggregate: A30
Method: co-expression across 16 blood transcriptome conditions

Genes (25):
- ANKRD13D (ankyrin repeat domain 13D)
- ANXA11 (annexin A11)
- SELPLG (selectin P ligand)
- LOC728153
- LOC642678
- TOP3A (DNA topoisomerase III alpha)
- TNFSF14 (TNF superfamily member 14)
- MTF2 (metal response element binding transcription factor 2)
- PKN2 (protein kinase N2)
- WSB1 (WD repeat and SOCS box containing 1)
- SF1 (splicing factor 1)
- PPP6R2 (protein phosphatase 6 regulatory subunit 2)
- GNL3L (G protein nucleolar 3 like)
- GNB4 (G protein subunit beta 4)
- NBPF10 (NBPF member 10)
- LOC196752
- LOC653157
- HS.371006
- HS.82028
- TNPO1 (transportin 1)
- CD44 (CD44 molecule (IN blood group))
- ATXN3 (ataxin 3)
- NFAT5 (nuclear factor of activated T cells 5)
- KMT2E (lysine methyltransferase 2E (inactive))
- DDX17 (DEAD-box helicase 17)
